# metal resistance: normal

Organism: Candida albicans SC5314
Source: Candida Genome Database phenotype annotations

The level of resistance to a specific metal or metals.

Genes whose perturbation gives this phenotype (2):
- CNH1 (Cnh1p): null, heterozygous diploid, classical genetics PMID:10832630
- CRZ2 (Crz2p): null, homozygous diploid, classical genetics PMID:16468987

Further genes annotated to more specific terms (3):
CUP1 CRP1 PEP7

Child terms with annotated genes: metal resistance: normal (copper) (2); metal resistance: normal (cadmium) (1); metal resistance: normal (zinc) (1); metal resistance: normal (silver) (1); metal resistance: normal (lithium) (1); metal resistance: normal (sodium) (1); metal resistance: normal (nickel(2+)) (1); metal resistance: normal (zinc(2+)) (1); metal resistance: normal (copper(2+)) (1)
